GO term: negative regulation of mRNA catabolic process
Species: Canis lupus familiaris
Database: Gene Ontology annotations
Description: Any process that stops, prevents or reduces the frequency, rate or extent of mRNA catabolic process.
Identifier: GO:1902373
Synonyms: down regulation of mRNA breakdown; down regulation of mRNA catabolic process; down regulation of mRNA catabolism; down regulation of mRNA degradation; down-regulation of mRNA breakdown; down-regulation of mRNA catabolic process
Parent terms: is a positive regulation of gene expression; is a regulation of mRNA catabolic process; is a negative regulation of RNA catabolic process; is a negative regulation of mRNA metabolic process
Regulates: negatively regulates mRNA catabolic process
Child terms with annotated genes: mRNA stabilization (41); negative regulation of deadenylation-dependent decapping of nuclear-transcribed mRNA (1); negative regulation of nuclear-transcribed mRNA catabolic process, deadenylation-dependent decay (8); negative regulation of mitochondrial mRNA catabolic process (1); negative regulation of nuclear-transcribed mRNA catabolic process, nonsense-mediated decay (2)
Aspect: biological process
Evidence codes: IEA electronic annotation

Genes annotated directly (1):
- PKP1 (plakophilin 1): involved in, IEA

Further genes annotated to more specific terms (47):
ADARB2 ANGEL2 AXIN2 BOLL CSDE1 DAZL DHX34 DHX9 DND1 E2F1 EIF4ENIF1 ELAVL1 ELAVL4 FBLL1 GDNF HNRNPAB HNRNPD IGF2BP1 IGF2BP3 IKBKE LARP1 LARP1B LOC480466 LRPPRC MEIOC
METTL14 MYD88 NOCT NRDE2 PRRC2A QKI RBM24 RBM47 SYNCRIP TENT4A TENT4B TENT5A TENT5B TENT5C TENT5D THRAP3 TOB1 TRAF2 TRAF3IP2 TRAF5 VIP ZFP36
